Organism: Homo sapiens
Source: Enrichr library PheWeb 2019
Set type: genes mapped to variants associated with a trait
Resource: http://pheweb.sph.umich.edu/

Genes (19):
QSER1, HS3ST1, CCDC73, FOXO3, RBFOX1, RHBDL3, PSMD11, CTSC, WT1, ZFP14, AGA, ZNF565, NYAP2, CBFA2T3, FGF14, RP11-389E17.1, ZNF207, PRRG4, EIF3M

Gene list: Other hypertrophic cardiomyopathy
